COR-L279
Homo sapiens, Enrichr library DepMap WG CRISPR Screens Broad CellLines 2019

Set type: genes whose CRISPR knockout reduces the fitness of a cancer cell line
Resource: https://depmap.org/

Genes (284):
ABCD4, ABT1, ACD, ACTR5, ADAT1, ADSS1, AK7, ANKRD11, AP1G2, ARF6, ARID1A, ARID3A, ARID3B, ARMH3, ASH2L, ASPM, ATAD3A, ATIC, ATP5F1A, ATP5MG, ATP5PB, ATP5PO, ATP6V0D1, ATXN7L3, BCL2L2,
BET1, BRD8, BRPF1, BTBD9, CAB39, CARS2, CCDC144A, CDK5, CEBPA, CEP55, CERCAM, CHST5, CHST6, CHTF18, CIAO2A, CIT, CKS1B, CLPB, CLPX, CNOT7, CNTNAP4, COG6, COL7A1, COQ5, COQ6,
COQ7, COX4I1, COX6A1, COX6B1, COXFA4, CPAMD8, CTC1, CTRB2, CYLD, DCAF15, DCAF6, DCPS, DDX39B, DHRS7, DHX38, DISP2, DLST, DMRTA2, DNAH5, DNAJA1, DNAJB12, DNAJC19, DND1, DPF2, DPPA3,
DVL1, E2F3, ECT2L, EGLN2, ESR2, EXO1, EXOC2, FAM181A, FEM1A, FGD5, FIS1, FLOT1, FOXA1, FOXG1, FOXM1, FPGS, FRMD6, FTCD, GABPB1, GALC, GATA3, GCSH, GJB5, GOLGA8R, GOT2,
GPR137C, GRK7, GSE1, GZMH, H2AC18, H2BC3, H3-5, HAX1, HCRTR1, HNRNPA1L2, HOMER3, HRAS, HSBP1, HSPA8, IER3IP1, IFNLR1, IPPK, KDM4C, KIF20A, KIF20B, KMT2A, KMT2D, KMT5A, KRAS, KRT16,
KRTAP9-2, KXD1, LDHD, LEO1, LIN52, LRRC10B, LSM10, MAPK1IP1L, MAPRE1, MCM10, MCTP1, MEAF6, MED27, MEN1, METTL5, MOK, MRM2, MRPL1, MRPL22, MRPL23, MRPL44, MTERF4, MTG1, MYH6, MYO15A,
MZF1, NAMPT, NBPF15, NCOA4, NCR2, NDUFAF7, NDUFB3, NDUFB7, NDUFB9, NDUFS8, NETO2, NMNAT1, NOA1, NSMCE4A, NSUN4, NUBPL, NXT1, OAT, OGDH, OGFOD1, OR4K13, OR4Q3, OR8A1, P4HTM, PAICS,
PCM1, PCNX1, PDCD6IP, PDE12, PDS5A, PDSS1, PEF1, PFAS, PHF23, PI4KB, PITRM1, PNISR, POLE3, PPME1, PPP4R3A, PRAMEF17, PRAMEF5, PRKAR2A, PRKCSH, PRKCZ, PRLR, PSEN1, PSMF1, PSRC1, PTAR1,
PTGDR, PTGER4, PTMA, PTPN1, PTTG1, PXN, RAB18, RAB1B, RAD1, RALA, RASSF5, RBM33, RBSN, RBX1, REXO2, RFC1, RNASET2, RNF123, RPL13A, SACK1C, SAMD4A, SEC31A, SERPINA1, SETD6, SGPP1,
SHISA5, SHLD1, SIVA1, SLC16A1, SLC26A8, SLC2A1, SLC30A9, SLC39A10, SLC39A6, SLC9A3, SMARCA4, SMARCA5, SMARCC1, SMIM7, SP2, SPATA31A5, SPDYE1, SRD5A3, SREBF1, SRSF5, STAMBP, STN1, STRN3, SUDS3, TAF3,
TCHP, TMED10, TMX1, TPTE2, TRIM28, TRIT1, TSC22D2, UBE2J2, UBE2Q1, UBIAD1, UBOX5, UCHL5, UGT1A6, UMPS, UQCC1, UQCR10, USE1, UXS1, VPS39, VPS45, VPS54, VPS72, WDR48, WDTC1, WSB2,
XRCC4, YME1L1, YTHDF2, ZC3H11A, ZDHHC22, ZDHHC7, ZFTRAF1, ZNF133, ZNF24
